GO term: response to high light intensity
Species: Mus musculus
Database: Gene Ontology annotations
Description: Any process that results in a change in state or activity of a cell or an organism (in terms of movement, secretion, enzyme production, gene expression, etc.) as a result of a high light intensity stimulus.
Identifier: GO:0009644
Parent terms: is a response to light intensity
Child terms with annotated genes: cellular response to high light intensity (3)
Aspect: biological process
Evidence codes: IMP mutant phenotype

Genes annotated directly (2):
- Scn11a (sodium channel, voltage-gated, type XI, alpha): involved in, IMP PMID:31534133
- Rdh13 (retinol dehydrogenase 13 (all-trans and 9-cis)): acts upstream of or within, IMP PMID:22605914

Further genes annotated to more specific terms (3):
- Akt2 (Akt serine/threonine kinase 2)
- Slc24a2 (solute carrier family 24 (sodium/potassium/calcium exchanger), member 2)
- Slc24a4 (solute carrier family 24 (sodium/potassium/calcium exchanger), member 4)
